Organism: Mus musculus
Source: Alliance of Genome Resources disease annotations
Evidence codes: IEA electronic annotation

Associated genes (1):
- Zbtb42 (zinc finger and BTB domain containing 42): implicated via orthology, IEA based on ZBTB42 (Hsa)

Disease: lethal congenital contracture syndrome 6
A lethal congenital contracture syndrome characterized by multiple flexion and extension contractures resulting from lack of fetal movements, severe polyhydramnios, and absent stomach that has material basis in homozygous mutation in the ZBTB42 gene on chromosome 14q32.
Identifier: DOID:0061262
Synonyms: LCCS6; ZBTB42-related condition
Parent terms: is a lethal congenital contracture syndrome
